Disease: Psychoses, Substance-Induced
Species: Homo sapiens
Database: DisGeNET, curated associations
UMLS: C0033941
Class: Mental or Behavioral Dysfunction

Associated genes (17):
- ADORA2A (adenosine A2a receptor): score 0.30; CTD; 1 papers
- AKT1 (AKT serine/threonine kinase 1): score 0.30; CTD; 1 papers
- CAMK2B (calcium/calmodulin dependent protein kinase II beta): score 0.30; CTD; 1 papers
- ACE (angiotensin I converting enzyme): score 0.30; CTD; 1 papers
- ESR1 (estrogen receptor 1): score 0.30; CTD; 1 papers
- GRM2 (glutamate metabotropic receptor 2): score 0.30; CTD; 1 papers
- GSTP1 (glutathione S-transferase pi 1): score 0.30; CTD; 1 papers
- HTR1A (5-hydroxytryptamine receptor 1A): score 0.30; CTD; 1 papers
- HTR6 (5-hydroxytryptamine receptor 6): score 0.30; CTD; 1 papers
- NPY1R (neuropeptide Y receptor Y1): score 0.30; CTD; 1 papers
- OPRM1 (opioid receptor mu 1): score 0.30; CTD; 1 papers
- PHB1 (prohibitin 1): score 0.30; CTD; 1 papers
- SLC6A3 (solute carrier family 6 member 3): score 0.30; CTD; 1 papers
- SNCA (synuclein alpha): score 0.30; CTD; 1 papers
- SOD2 (superoxide dismutase 2): score 0.30; CTD; 1 papers
- RGS9 (regulator of G protein signaling 9): score 0.30; CTD; 1 papers
- PICK1 (protein interacting with PRKCA 1): score 0.30; CTD; 1 papers
